Organism: Homo sapiens
Source: GTRD 20.06 (part 2 of 4)
Method: at least one ChIP-seq meta-cluster of the factor in the promoter, -1000 to +100 bp from the transcription start site

Bound genes, continued:
ENSG00000216740, ENSG00000217746, ENSG00000217786, ENSG00000217897, ENSG00000218173, ENSG00000218175, ENSG00000218213, ENSG00000218459, ENSG00000218596, ENSG00000219039, ENSG00000219273, ENSG00000219433, ENSG00000219491, ENSG00000219575, ENSG00000219790, ENSG00000219797, ENSG00000219993, ENSG00000220131, ENSG00000220157, ENSG00000220635, ENSG00000220804, ENSG00000220908, ENSG00000221571, ENSG00000221879, ENSG00000222024,
ENSG00000223039, ENSG00000223117, ENSG00000223433, ENSG00000223436, ENSG00000223503, ENSG00000223631, ENSG00000223635, ENSG00000223653, ENSG00000223688, ENSG00000223745, ENSG00000223797, ENSG00000223803, ENSG00000223804, ENSG00000223951, ENSG00000223965, ENSG00000223984, ENSG00000223993, ENSG00000224032, ENSG00000224187, ENSG00000224204, ENSG00000224273, ENSG00000224358, ENSG00000224403, ENSG00000224415, ENSG00000224426,
ENSG00000224436, ENSG00000224447, ENSG00000224463, ENSG00000224467, ENSG00000224476, ENSG00000224579, ENSG00000224594, ENSG00000224728, ENSG00000224764, ENSG00000224786, ENSG00000224944, ENSG00000225078, ENSG00000225105, ENSG00000225155, ENSG00000225205, ENSG00000225226, ENSG00000225275, ENSG00000225365, ENSG00000225496, ENSG00000225506, ENSG00000225511, ENSG00000225693, ENSG00000225727, ENSG00000225762, ENSG00000225770,
ENSG00000225870, ENSG00000225984, ENSG00000226004, ENSG00000226032, ENSG00000226043, ENSG00000226183, ENSG00000226314, ENSG00000226445, ENSG00000226558, ENSG00000226570, ENSG00000226604, ENSG00000226632, ENSG00000226670, ENSG00000226693, ENSG00000226801, ENSG00000226819, ENSG00000226822, ENSG00000226853, ENSG00000226864, ENSG00000226905, ENSG00000226973, ENSG00000227014, ENSG00000227028, ENSG00000227036, ENSG00000227054,
ENSG00000227062, ENSG00000227078, ENSG00000227236, ENSG00000227241, ENSG00000227376, ENSG00000227482, ENSG00000227492, ENSG00000227514, ENSG00000227540, ENSG00000227585, ENSG00000227589, ENSG00000227593, ENSG00000227775, ENSG00000227790, ENSG00000227835, ENSG00000227838, ENSG00000227905, ENSG00000227945, ENSG00000227946, ENSG00000227962, ENSG00000228015, ENSG00000228044, ENSG00000228045, ENSG00000228098, ENSG00000228111,
ENSG00000228112, ENSG00000228135, ENSG00000228141, ENSG00000228175, ENSG00000228247, ENSG00000228248, ENSG00000228252, ENSG00000228293, ENSG00000228340, ENSG00000228347, ENSG00000228393, ENSG00000228430, ENSG00000228432, ENSG00000228446, ENSG00000228481, ENSG00000228624, ENSG00000228638, ENSG00000228776, ENSG00000228817, ENSG00000228848, ENSG00000228918, ENSG00000228928, ENSG00000228979, ENSG00000229048, ENSG00000229107,
ENSG00000229291, ENSG00000229345, ENSG00000229389, ENSG00000229401, ENSG00000229457, ENSG00000229492, ENSG00000229567, ENSG00000229582, ENSG00000229608, ENSG00000229666, ENSG00000229694, ENSG00000229700, ENSG00000229751, ENSG00000229766, ENSG00000229831, ENSG00000229947, ENSG00000229970, ENSG00000230098, ENSG00000230140, ENSG00000230160, ENSG00000230258, ENSG00000230562, ENSG00000230593, ENSG00000230612, ENSG00000230647,
ENSG00000230783, ENSG00000230789, ENSG00000230879, ENSG00000230886, ENSG00000230910, ENSG00000230913, ENSG00000230929, ENSG00000230964, ENSG00000231020, ENSG00000231170, ENSG00000231188, ENSG00000231264, ENSG00000231294, ENSG00000231304, ENSG00000231417, ENSG00000231566, ENSG00000231654, ENSG00000231703, ENSG00000231770, ENSG00000231802, ENSG00000231931, ENSG00000231976, ENSG00000232022, ENSG00000232046, ENSG00000232096,
ENSG00000232104, ENSG00000232375, ENSG00000232454, ENSG00000232491, ENSG00000232627, ENSG00000232675, ENSG00000232709, ENSG00000232728, ENSG00000232788, ENSG00000232896, ENSG00000232897, ENSG00000232909, ENSG00000232946, ENSG00000232963, ENSG00000232979, ENSG00000232994, ENSG00000233044, ENSG00000233045, ENSG00000233098, ENSG00000233108, ENSG00000233109, ENSG00000233333, ENSG00000233352, ENSG00000233480, ENSG00000233509,
ENSG00000233549, ENSG00000233613, ENSG00000233677, ENSG00000233691, ENSG00000233727, ENSG00000233778, ENSG00000233780, ENSG00000233797, ENSG00000233820, ENSG00000233825, ENSG00000233836, ENSG00000233858, ENSG00000233871, ENSG00000233877, ENSG00000233908, ENSG00000233937, ENSG00000233990, ENSG00000234142, ENSG00000234272, ENSG00000234311, ENSG00000234323, ENSG00000234336, ENSG00000234350, ENSG00000234406, ENSG00000234426,
ENSG00000234509, ENSG00000234614, ENSG00000234627, ENSG00000234648, ENSG00000234664, ENSG00000234680, ENSG00000234690, ENSG00000234692, ENSG00000234703, ENSG00000234709, ENSG00000234784, ENSG00000234800, ENSG00000234811, ENSG00000234816, ENSG00000234872, ENSG00000234927, ENSG00000234937, ENSG00000235084, ENSG00000235129, ENSG00000235266, ENSG00000235319, ENSG00000235339, ENSG00000235354, ENSG00000235410, ENSG00000235420,
ENSG00000235525, ENSG00000235555, ENSG00000235586, ENSG00000235628, ENSG00000235647, ENSG00000235679, ENSG00000235763, ENSG00000235808, ENSG00000235988, ENSG00000236008, ENSG00000236121, ENSG00000236187, ENSG00000236244, ENSG00000236269, ENSG00000236327, ENSG00000236514, ENSG00000236527, ENSG00000236603, ENSG00000236615, ENSG00000236617, ENSG00000236643, ENSG00000236677, ENSG00000236713, ENSG00000236751, ENSG00000236763,
ENSG00000236818, ENSG00000236957, ENSG00000237054, ENSG00000237057, ENSG00000237090, ENSG00000237099, ENSG00000237126, ENSG00000237173, ENSG00000237249, ENSG00000237298, ENSG00000237301, ENSG00000237308, ENSG00000237323, ENSG00000237352, ENSG00000237439, ENSG00000237456, ENSG00000237540, ENSG00000237580, ENSG00000237585, ENSG00000237601, ENSG00000237637, ENSG00000237685, ENSG00000237806, ENSG00000237868, ENSG00000237945,
ENSG00000237953, ENSG00000237955, ENSG00000237956, ENSG00000238055, ENSG00000238076, ENSG00000238085, ENSG00000238251, ENSG00000238266, ENSG00000238287, ENSG00000239227, ENSG00000239265, ENSG00000239455, ENSG00000239523, ENSG00000239783, ENSG00000239793, ENSG00000240048, ENSG00000240107, ENSG00000240246, ENSG00000240459, ENSG00000240535, ENSG00000240755, ENSG00000240875, ENSG00000240914, ENSG00000241318, ENSG00000241350,
ENSG00000241456, ENSG00000241499, ENSG00000241572, ENSG00000241695, ENSG00000241810, ENSG00000241879, ENSG00000241907, ENSG00000242073, ENSG00000242162, ENSG00000242176, ENSG00000242314, ENSG00000242337, ENSG00000242353, ENSG00000242390, ENSG00000242440, ENSG00000242488, ENSG00000242634, ENSG00000242736, ENSG00000242737, ENSG00000242828, ENSG00000242925, ENSG00000243024, ENSG00000243193, ENSG00000243243, ENSG00000243251,
ENSG00000243345, ENSG00000243347, ENSG00000243349, ENSG00000243635, ENSG00000243643, ENSG00000243664, ENSG00000243680, ENSG00000243686, ENSG00000243792, ENSG00000243822, ENSG00000243930, ENSG00000243995, ENSG00000244239, ENSG00000244245, ENSG00000244265, ENSG00000244295, ENSG00000244381, ENSG00000244422, ENSG00000244541, ENSG00000244556, ENSG00000244604, ENSG00000244653, ENSG00000244879, ENSG00000245112, ENSG00000245322,
ENSG00000245750, ENSG00000245904, ENSG00000246100, ENSG00000246250, ENSG00000246263, ENSG00000246560, ENSG00000247199, ENSG00000247324, ENSG00000248113, ENSG00000248305, ENSG00000248337, ENSG00000248350, ENSG00000248444, ENSG00000248459, ENSG00000248577, ENSG00000248613, ENSG00000248676, ENSG00000248696, ENSG00000248716, ENSG00000248873, ENSG00000248884, ENSG00000248924, ENSG00000248993, ENSG00000249050, ENSG00000249085,
ENSG00000249152, ENSG00000249207, ENSG00000249253, ENSG00000249257, ENSG00000249282, ENSG00000249311, ENSG00000249330, ENSG00000249334, ENSG00000249345, ENSG00000249357, ENSG00000249367, ENSG00000249412, ENSG00000249516, ENSG00000249539, ENSG00000249593, ENSG00000249649, ENSG00000249679, ENSG00000249743, ENSG00000249771, ENSG00000249773, ENSG00000249786, ENSG00000249819, ENSG00000249846, ENSG00000249876, ENSG00000249887,
ENSG00000249986, ENSG00000250038, ENSG00000250100, ENSG00000250222, ENSG00000250253, ENSG00000250325, ENSG00000250329, ENSG00000250347, ENSG00000250400, ENSG00000250432, ENSG00000250441, ENSG00000250529, ENSG00000250560, ENSG00000250672, ENSG00000250716, ENSG00000250740, ENSG00000250828, ENSG00000250853, ENSG00000250860, ENSG00000250890, ENSG00000250971, ENSG00000251003, ENSG00000251118, ENSG00000251250, ENSG00000251285,
ENSG00000251298, ENSG00000251301, ENSG00000251366, ENSG00000251373, ENSG00000251396, ENSG00000251433, ENSG00000251484, ENSG00000251521, ENSG00000251523, ENSG00000251529, ENSG00000251537, ENSG00000251550, ENSG00000251584, ENSG00000251586, ENSG00000251661, ENSG00000251974, ENSG00000252230, ENSG00000252284, ENSG00000252409, ENSG00000253102, ENSG00000253213, ENSG00000253299, ENSG00000253320, ENSG00000253374, ENSG00000253477,
ENSG00000253528, ENSG00000253549, ENSG00000253567, ENSG00000253582, ENSG00000253590, ENSG00000253603, ENSG00000253702, ENSG00000253707, ENSG00000253853, ENSG00000253887, ENSG00000253908, ENSG00000253917, ENSG00000253981, ENSG00000254013, ENSG00000254065, ENSG00000254067, ENSG00000254114, ENSG00000254124, ENSG00000254212, ENSG00000254247, ENSG00000254297, ENSG00000254305, ENSG00000254309, ENSG00000254376, ENSG00000254678,
ENSG00000254702, ENSG00000254719, ENSG00000254765, ENSG00000254791, ENSG00000254929, ENSG00000254984, ENSG00000255074, ENSG00000255104, ENSG00000255105, ENSG00000255122, ENSG00000255139, ENSG00000255144, ENSG00000255198, ENSG00000255207, ENSG00000255222, ENSG00000255226, ENSG00000255232, ENSG00000255234, ENSG00000255236, ENSG00000255254, ENSG00000255267, ENSG00000255292, ENSG00000255329, ENSG00000255339, ENSG00000255361,
ENSG00000255365, ENSG00000255390, ENSG00000255400, ENSG00000255427, ENSG00000255432, ENSG00000255469, ENSG00000255489, ENSG00000255513, ENSG00000255517, ENSG00000255581, ENSG00000255583, ENSG00000255627, ENSG00000255663, ENSG00000255790, ENSG00000255883, ENSG00000255885, ENSG00000255892, ENSG00000255921, ENSG00000255966, ENSG00000255968, ENSG00000255977, ENSG00000256007, ENSG00000256083, ENSG00000256100, ENSG00000256128,
ENSG00000256134, ENSG00000256167, ENSG00000256206, ENSG00000256221, ENSG00000256262, ENSG00000256292, ENSG00000256361, ENSG00000256420, ENSG00000256557, ENSG00000256591, ENSG00000256615, ENSG00000256627, ENSG00000256632, ENSG00000256646, ENSG00000256678, ENSG00000256717, ENSG00000256720, ENSG00000256721, ENSG00000256734, ENSG00000256763, ENSG00000256779, ENSG00000256799, ENSG00000256826, ENSG00000256904, ENSG00000256927,
ENSG00000256966, ENSG00000257052, ENSG00000257087, ENSG00000257129, ENSG00000257135, ENSG00000257155, ENSG00000257246, ENSG00000257252, ENSG00000257271, ENSG00000257289, ENSG00000257319, ENSG00000257345, ENSG00000257359, ENSG00000257364, ENSG00000257379, ENSG00000257384, ENSG00000257433, ENSG00000257488, ENSG00000257570, ENSG00000257611, ENSG00000257681, ENSG00000257730, ENSG00000257800, ENSG00000257802, ENSG00000257818,
ENSG00000257896, ENSG00000257989, ENSG00000257991, ENSG00000258044, ENSG00000258048, ENSG00000258051, ENSG00000258090, ENSG00000258101, ENSG00000258215, ENSG00000258225, ENSG00000258253, ENSG00000258256, ENSG00000258278, ENSG00000258284, ENSG00000258325, ENSG00000258474, ENSG00000258503, ENSG00000258529, ENSG00000258578, ENSG00000258592, ENSG00000258633, ENSG00000258657, ENSG00000258677, ENSG00000258689, ENSG00000258694,
ENSG00000258728, ENSG00000258741, ENSG00000258744, ENSG00000258802, ENSG00000258887, ENSG00000258896, ENSG00000258924, ENSG00000258957, ENSG00000258968, ENSG00000258990, ENSG00000258999, ENSG00000259002, ENSG00000259020, ENSG00000259053, ENSG00000259060, ENSG00000259064, ENSG00000259068, ENSG00000259115, ENSG00000259130, ENSG00000259161, ENSG00000259208, ENSG00000259221, ENSG00000259242, ENSG00000259250, ENSG00000259265,
ENSG00000259307, ENSG00000259318, ENSG00000259338, ENSG00000259349, ENSG00000259367, ENSG00000259372, ENSG00000259397, ENSG00000259413, ENSG00000259430, ENSG00000259441, ENSG00000259459, ENSG00000259467, ENSG00000259489, ENSG00000259496, ENSG00000259505, ENSG00000259522, ENSG00000259589, ENSG00000259591, ENSG00000259595, ENSG00000259630, ENSG00000259725, ENSG00000259734, ENSG00000259738, ENSG00000259827, ENSG00000259867,
ENSG00000259924, ENSG00000259943, ENSG00000259953, ENSG00000259992, ENSG00000260036, ENSG00000260037, ENSG00000260057, ENSG00000260082, ENSG00000260101, ENSG00000260157, ENSG00000260170, ENSG00000260184, ENSG00000260223, ENSG00000260281, ENSG00000260302, ENSG00000260341, ENSG00000260342, ENSG00000260345, ENSG00000260352, ENSG00000260475, ENSG00000260490, ENSG00000260519, ENSG00000260624, ENSG00000260685, ENSG00000260688,
ENSG00000260729, ENSG00000260742, ENSG00000260795, ENSG00000260806, ENSG00000260836, ENSG00000260882, ENSG00000260905, ENSG00000260927, ENSG00000260990, ENSG00000261002, ENSG00000261067, ENSG00000261215, ENSG00000261242, ENSG00000261313, ENSG00000261316, ENSG00000261353, ENSG00000261423, ENSG00000261431, ENSG00000261458, ENSG00000261459, ENSG00000261614, ENSG00000261761, ENSG00000261804, ENSG00000262445, ENSG00000262636,
ENSG00000262879, ENSG00000263020, ENSG00000263293, ENSG00000263300, ENSG00000263307, ENSG00000263368, ENSG00000263405, ENSG00000263606, ENSG00000263809, ENSG00000263884, ENSG00000263934, ENSG00000264311, ENSG00000264443, ENSG00000264538, ENSG00000264545, ENSG00000264772, ENSG00000265179, ENSG00000265257, ENSG00000265313, ENSG00000265316, ENSG00000265342, ENSG00000265421, ENSG00000265428, ENSG00000265818, ENSG00000265883,
ENSG00000265888, ENSG00000266184, ENSG00000266190, ENSG00000266202, ENSG00000266304, ENSG00000266312, ENSG00000266373, ENSG00000266397, ENSG00000266441, ENSG00000266575, ENSG00000266806, ENSG00000266820, ENSG00000267022, ENSG00000267102, ENSG00000267144, ENSG00000267166, ENSG00000267188, ENSG00000267209, ENSG00000267334, ENSG00000267355, ENSG00000267422, ENSG00000267446, ENSG00000267452, ENSG00000267591, ENSG00000267598,
ENSG00000267609, ENSG00000267620, ENSG00000267640, ENSG00000267648, ENSG00000267662, ENSG00000267699, ENSG00000267740, ENSG00000267742, ENSG00000267745, ENSG00000267764, ENSG00000267767, ENSG00000268061, ENSG00000268107, ENSG00000268153, ENSG00000268163, ENSG00000268205, ENSG00000268401, ENSG00000268669, ENSG00000268750, ENSG00000268849, ENSG00000269181, ENSG00000269307, ENSG00000269476, ENSG00000269514, ENSG00000269533,
ENSG00000269749, ENSG00000269787, ENSG00000269806, ENSG00000269921, ENSG00000269939, ENSG00000269961, ENSG00000270069, ENSG00000270166, ENSG00000270352, ENSG00000270381, ENSG00000270458, ENSG00000270549, ENSG00000270558, ENSG00000270562, ENSG00000270607, ENSG00000270665, ENSG00000270681, ENSG00000270706, ENSG00000270710, ENSG00000270764, ENSG00000270870, ENSG00000270876, ENSG00000271064, ENSG00000271086, ENSG00000271099,
ENSG00000271180, ENSG00000271181, ENSG00000271220, ENSG00000271232, ENSG00000271240, ENSG00000271284, ENSG00000271338, ENSG00000271418, ENSG00000271423, ENSG00000271428, ENSG00000271483, ENSG00000271494, ENSG00000271537, ENSG00000271538, ENSG00000271578, ENSG00000271587, ENSG00000271657, ENSG00000271874, ENSG00000271918, ENSG00000271938, ENSG00000271943, ENSG00000271970, ENSG00000272053, ENSG00000272086, ENSG00000272146,
ENSG00000272162, ENSG00000272192, ENSG00000272195, ENSG00000272205, ENSG00000272250, ENSG00000272389, ENSG00000272446, ENSG00000272455, ENSG00000272523, ENSG00000272525, ENSG00000272556, ENSG00000272617, ENSG00000272619, ENSG00000272645, ENSG00000272660, ENSG00000272662, ENSG00000272888, ENSG00000272921, ENSG00000272994, ENSG00000273066, ENSG00000273106, ENSG00000273155, ENSG00000273269, ENSG00000273432, ENSG00000273512,
ENSG00000273571, ENSG00000273596, ENSG00000273674, ENSG00000273734, ENSG00000273812, ENSG00000273851, ENSG00000273885, ENSG00000273908, ENSG00000274086, ENSG00000274269, ENSG00000274293, ENSG00000274317, ENSG00000274346, ENSG00000274396, ENSG00000274397, ENSG00000274430, ENSG00000274691, ENSG00000274693, ENSG00000274702, ENSG00000274716, ENSG00000274760, ENSG00000274855, ENSG00000274864, ENSG00000274985, ENSG00000275146,
ENSG00000275294, ENSG00000275307, ENSG00000275395, ENSG00000275480, ENSG00000275675, ENSG00000275756, ENSG00000275839, ENSG00000275945, ENSG00000275956, ENSG00000276087, ENSG00000276179, ENSG00000276185, ENSG00000276302, ENSG00000276309, ENSG00000276426, ENSG00000276556, ENSG00000276673, ENSG00000276685, ENSG00000276784, ENSG00000276828, ENSG00000276965, ENSG00000276991, ENSG00000277041, ENSG00000277108, ENSG00000277119,
ENSG00000277500, ENSG00000277513, ENSG00000277694, ENSG00000277708, ENSG00000277757, ENSG00000277916, ENSG00000278013, ENSG00000278050, ENSG00000278083, ENSG00000278113, ENSG00000278144, ENSG00000278215, ENSG00000278400, ENSG00000278410, ENSG00000278484, ENSG00000278650, ENSG00000278678, ENSG00000278877, ENSG00000278922, ENSG00000278933, ENSG00000279014, ENSG00000279016, ENSG00000279029, ENSG00000279033, ENSG00000279082,
ENSG00000279083, ENSG00000279106, ENSG00000279114, ENSG00000279121, ENSG00000279140, ENSG00000279149, ENSG00000279164, ENSG00000279184, ENSG00000279229, ENSG00000279243, ENSG00000279254, ENSG00000279259, ENSG00000279264, ENSG00000279275, ENSG00000279336, ENSG00000279366, ENSG00000279370, ENSG00000279447, ENSG00000279491, ENSG00000279551, ENSG00000279570, ENSG00000279602, ENSG00000279613, ENSG00000279632, ENSG00000279635,
ENSG00000279648, ENSG00000279707, ENSG00000279721, ENSG00000279778, ENSG00000279785, ENSG00000279808, ENSG00000279815, ENSG00000279835, ENSG00000279883, ENSG00000279906, ENSG00000279909, ENSG00000279916, ENSG00000279923, ENSG00000279962, ENSG00000279966, ENSG00000279992, ENSG00000280032, ENSG00000280103, ENSG00000280106, ENSG00000280156, ENSG00000280158, ENSG00000280175, ENSG00000280280, ENSG00000280288, ENSG00000280302,
ENSG00000280308, ENSG00000280316, ENSG00000280331, ENSG00000280333, ENSG00000280353, ENSG00000280359, ENSG00000280367, ENSG00000280376, ENSG00000280440, ENSG00000280671, ENSG00000280734, ENSG00000281010, ENSG00000281039, ENSG00000281126, ENSG00000281159, ENSG00000281295, ENSG00000281311, ENSG00000281769, ENSG00000281873, ENSG00000281881, ENSG00000281883, ENSG00000281969, ENSG00000282278, ENSG00000282527, ENSG00000282682,
ENSG00000282840, ENSG00000282870, ENSG00000282922, ENSG00000282988, ENSG00000282996, ENSG00000283057, ENSG00000283084, ENSG00000283138, ENSG00000283142, ENSG00000283187, ENSG00000283202, ENSG00000283249, ENSG00000283269, ENSG00000283467, ENSG00000283512, ENSG00000283580, ENSG00000283693, ENTPD1-AS1, ENTPD4, ENTPD6, ENTPD7, ENTREP1, EOGT, EOLA2, EOLA2-DT,
EP300, EP400, EPAS1, EPB42, EPC1, EPC1-AS1, EPC2, EPCAM, EPCIP-AS1, EPG5, EPHA10, EPHA2, EPHB1, EPHB6, EPM2AIP1, EPS15L1, EPS8, EPS8L3, EQTN, ERAL1, ERAP1, ERBB2, ERBIN, ERC1, ERCC1,
ERCC4, ERCC5, ERCC6L2, ERCC6L2-AS1, ERCC8, ERGIC2, ERH, ERI3, ERICH6-AS1, ERMAP, ERMARD, ERMP1, ERP29, ERVK3-1, ESCO2, ESF1, ESPL1, ESR2, ESRRG, ESYT1, ETFA, ETFBKMT, ETFRF1, ETS1, ETS2,
ETV1, EVC, EVL, EWSAT1, EWSR1P2, EXD2, EXD3, EXO1, EXO5, EXOC1, EXOC2, EXOC3L1, EXOC4, EXOC5, EXOC6, EXOC8, EXOG, EXOSC10, EXOSC3, EXOSC4, EXOSC9, EXT2, EXTL3, EYA2, EZR,
F5, FAABTP, FAAP100, FAAP20, FABP4, FABP5P5, FADS2, FAF1, FAF2, FAH, FAHD1, FAM107B, FAM110B, FAM111B, FAM117B, FAM120A, FAM124B, FAM131B, FAM13A, FAM13B, FAM13C, FAM149A, FAM149B1, FAM149DP, FAM157A,
FAM162A, FAM162B, FAM168A, FAM170B-AS1, FAM171A1, FAM174A, FAM174A-DT, FAM177B, FAM180A, FAM181A, FAM184A, FAM186A, FAM186B, FAM204A, FAM20B, FAM218A, FAM219B, FAM222B, FAM227B, FAM228B, FAM234B, FAM237A, FAM24B, FAM32A, FAM3B,
FAM3C, FAM3D, FAM43A, FAM66B, FAM86EP, FAM86HP, FAM91A1, FANCD2, FANCD2P2, FANCL, FANCM, FANK1, FAP, FAR1, FAR2, FARP1, FARP2, FARS2, FASTKD3, FASTKD5, FAXDC2, FBLP1, FBN2, FBXL12, FBXL18,
FBXL5, FBXO10, FBXO11, FBXO16, FBXO22, FBXO28, FBXO31, FBXO33, FBXO34, FBXO34-AS1, FBXO38, FBXO45, FBXO46, FBXO47, FBXO9, FBXW11, FBXW2, FBXW5, FBXW8, FCAMR, FCF1, FCF1P3, FCHO2, FCHSD2, FCRL2,
FCRL6, FDFT1, FDPS, FDXACB1, FEM1A, FEM1B, FEN1, FER, FER1L6-AS2, FERMT1, FERMT2, FERRY3, FES, FETUB, FGD4, FGD5, FGF12, FGF12-AS1, FGF13, FGF17, FGF18, FGF5, FGFBP2, FGFBP3, FGFR3P4,
FGGY, FGR, FHAD1, FHIP2A, FHL1P1, FHL2, FHL3, FIGN, FIP1L1, FIRRE, FIRRM, FITM2, FKBP14, FKBP3, FKBP4, FLAD1, FLII, FLNA, FLRT2, FLRT3, FLT1, FLYWCH1, FLYWCH1P1, FMN1, FMN2,
FMNL2, FMNL3, FMR1, FMR1-AS1, FN1, FNBP1, FNBP4, FNDC5, FNDC7, FNTB, FO704657.1, FOLR1-AS1, FOS, FOSB, FOSL1, FOSL2, FOXD3-AS1, FOXH1, FOXJ3, FOXN3, FOXO1, FOXP1, FOXP4, FOXP4-AS1, FPGT,
FPGT-TNNI3K, FPR1, FRA10AC1, FRAT2, FREM1, FRG1BP, FRG1HP, FRMD3, FRMD4B, FRRS1L, FRS2, FRY, FSAF1, FSD1L, FSIP1, FST, FSTL1, FSTL4, FTH1, FTH1P10, FTL, FTLP13, FTO, FTSJ1, FTX,
FUBP1, FUOM, FUS, FUT3, FUT7, FUT8, FXN, FXNP2, FXR1, FXR2, FXYD3, FXYD6, FYCO1, FYN, FYTTD1, FZD1, FZD3, G2E3, G3BP2, GAB2, GABBR1, GABRA2, GABRE, GAD1, GADD45A,
GADD45B, GADD45GIP1, GAK, GALK2, GALNT10, GALNT11, GALNT12, GALNT14, GALNT18-AS1, GALNT3, GALNT6, GALNT8, GALT, GAN, GANC, GAP43, GAPDH, GAPDHP34, GAPDHP74, GARRE1, GAS5, GAS7, GASK1A, GATAD1, GATB,
GBA1, GBP1, GBP4, GCA, GCC2, GCFC2, GCKR, GCLC, GCM2, GCN1, GCNT2, GCNT3, GCSAM, GCSAML, GCSHP2, GDAP1, GDAP2, GDF15, GDF5, GDF7, GDNF, GEMIN2, GEMIN4, GEMIN7, GEN1,
GFAP, GFI1B, GFM1, GFM2, GFOD2, GGA2, GGA3, GGACT, GGCTP1, GGH, GHR, GID8, GIGYF2, GIHCG, GIN1, GINS2, GIT2, GJB5, GK, GKN2, GLB1, GLB1L, GLCCI1, GLCE, GLDC,
GLG1, GLI1, GLIDR, GLIPR1, GLIS1, GLIS3, GLMN, GLO1, GLP2R, GLRB, GLRX, GLRX2, GLRX3, GLS, GLT8D1, GLT8D2, GLUD1, GLUD1P3, GLULP4, GLYCTK, GLYR1, GMCL1, GMEB2, GML, GMPPA,
GMPS, GNA11, GNA15-DT, GNAI1, GNAI3, GNB1, GNB4, GNG4, GNG5, GNG7, GNL3, GNL3L, GNPAT, GNPDA1, GNPDA2, GNPTAB, GOLGA2P5, GOLGA3, GOLGA8A, GOLGA8B, GOLGB1, GOLIM4, GOLM2, GOLPH3, GOLPH3L

Factor: ERCC3 (ERCC excision repair 3, TFIIH core complex helicase subunit)
